Organism: Homo sapiens
Source: miEAA, miRTarBase mature

microRNAs (30):
- hsa-miR-760
- hsa-miR-4500
- hsa-miR-92a-3p
- hsa-miR-202-3p
- hsa-let-7g-5p
- hsa-miR-98-5p
- hsa-let-7e-5p
- hsa-miR-6787-5p
- hsa-miR-185-5p
- hsa-miR-326
- hsa-miR-3180-3p
- hsa-let-7a-5p
- hsa-miR-197-3p
- hsa-let-7c-5p
- hsa-miR-4458
- hsa-let-7b-5p
- hsa-miR-558
- hsa-miR-3196
- hsa-miR-222-3p
- hsa-let-7d-5p
- hsa-miR-6816-5p
- hsa-let-7f-5p
- hsa-miR-181d-5p
- hsa-let-7i-5p
- hsa-miR-3180
- hsa-miR-3184-5p
- hsa-miR-663a
- hsa-miR-423-5p
- hsa-miR-1908-5p
- hsa-miR-1203

microRNA set: PBX2
